Organism: Gallus gallus
Source: Gene Ontology annotations
Aspect: biological process
Evidence codes: IBA biological aspect of ancestor

Genes annotated directly (2):
- A0A8V1ABB1: involved in, IBA
- RAB8A (RAB8A, member RAS oncogene family): involved in, IBA

Further genes annotated to more specific terms (9):
- LRRC7 (leucine rich repeat containing 7)
- RAB11A (RAB11A, member RAS oncogene family)
- GRIP1 (glutamate receptor interacting protein 1)
- STX3 (syntaxin 3)
- GRIP2 (glutamate receptor interacting protein 2)
- EXOC4 (exocyst complex component 4)
- SCRIB (scribble planar cell polarity protein)
- NSG1 (neuronal vesicle trafficking associated 1)
- VPS35 (VPS35 retromer complex component)

GO term: neurotransmitter receptor transport to postsynaptic membrane
The directed movement of neurotransmitter receptor to the postsynaptic membrane in transport vesicles.
Identifier: GO:0098969
Parent terms: is a receptor localization to synapse; is a neurotransmitter receptor transport to plasma membrane; is a regulation of postsynaptic membrane neurotransmitter receptor levels; is a protein localization to postsynaptic membrane; is a establishment of protein localization to postsynaptic membrane
Child terms with annotated genes: neurotransmitter receptor transport, endosome to postsynaptic membrane (7); exocytic insertion of neurotransmitter receptor to postsynaptic membrane (2)
